# SMAD2/3 21741376 ChIP-Seq ESCs Human

Organism: Homo sapiens
Source: Enrichr library ChEA 2022
Set type: target genes near binding peaks of a transcription factor in ChIP experiments
Resource: https://maayanlab.cloud/chea3/

Genes (1612):
AAMP AARS2 ABCB6 ABCD4 ABR ACAD8 ACADVL ACAN ACAP2 ACAT1 ACER3 ACOT7 ACTB ACTR1A ADAM17 ADAMTS18 ADAR ADCY6 ADD1 ADD3 ADH6 ADIPOR1 ADM ADNP ADPGK
ADRA2C AFG3L2 AGFG2 AGRN AGTRAP AGXT AHCTF1 AHNAK AIFM2 AJAP1 AKT2 AKTIP ALAS1 ALDOC ALOX12B ALPL ALS2CL AMIGO2 AMN AMPD2 ANAPC2 ANGPTL4 ANKRD18A ANO1 ANXA11
AP1S2 AP2A1 AP2B1 APH1A APLNR APOBEC3A APOBEC3C APOE APOL2 APOL6 APOLD1 AQP1 AQP10 AQP12A ARC ARF1 ARF6 ARFGEF2 ARHGAP17 ARHGAP27 ARHGAP8 ARHGEF10 ARHGEF16 ARHGEF7 ARL17B
ARL4A ARMS2 ARSD ARSJ ASAH2B ASB16 ASGR1 ASNS ASPA ASPG ASPN ASXL2 ATAD1 ATAD2B ATG16L2 ATG3 ATL3 ATOH7 ATOX1 ATP1B2 ATP2A1 ATP2B3 ATP6V1E1 ATP8B3 ATXN3
B3GAT1 B3GNT4 B3GNT7 B4GALNT3 BATF2 BCAR3 BCL11B BCL2L13 BCL6 BCL7A BEND6 BEST2 BEST4 BGN BID BIN1 BIN2 BIN3 BLOC1S1 BLVRB BMI1 BMP1 BMP8A BOP1 BRD2
BRD4 BRF2 BRIP1 BTBD16 BTBD8 BTN3A1 BTRC C1QBP C1QTNF4 C1QTNF9 C1S C2 C2CD3 C2CD4B CA3 CA9 CAB39 CABLES2 CACNA1I CACNA2D2 CACNA2D4 CACNG4 CAD CALM3 CALR3
CAMK1 CAMK1G CAMK2A CAMKV CAMP CAPG CAPN1 CAPZA1 CARHSP1 CASP14 CBX5 CBX8 CC2D1B CCDC12 CCDC13 CCDC138 CCDC149 CCDC27 CCDC30 CCDC78 CCKBR CCL16 CCL25 CCL4L1 CCNF
CCNG1 CCNL2 CCS CCT7 CD151 CD1B CD200R1L CD207 CD27 CD276 CD300LD CD37 CD3E CD4 CD40 CD59 CD9 CDA CDC25B CDC34 CDC42BPG CDC6 CDCP1 CDH24 CDHR2
CDK13 CDK5R2 CDKN1C CDON CDRT15 CEACAM18 CEACAM19 CELA1 CELA2A CELF1 CELSR3 CEND1 CEP164 CER1 CES1 CFAP184 CHAF1A CHD5 CHI3L1 CHRNA5 CHRNE CHST3 CIAO1 CIMAP1A CIT
CKM CLC CLCA1 CLCF1 CLCNKA CLCNKB CLDN19 CLDN7 CLEC10A CLEC4C CLEC4E CLIC3 CLIP2 CLIP3 CLMN CLPS CLSTN1 CMPK2 CNOT12 CNOT2 CNOT3 CNTFR CNTN4 COL13A1 COL16A1
COL5A1 COL8A2 COQ6 COQ7 CORO7 CPA3 CPB1 CPNE9 CPO CPSF4L CPT1C CPT2 CR1 CRB2 CREBBP CREBL2 CREG1 CRHBP CRLS1 CRP CRTC2 CRY1 CRY2 CSDC2 CSF1R
CSHL1 CSRNP1 CSRP3 CST6 CSTF1 CTNNAL1 CTNNBL1 CTNS CTU1 CUL1 CUL5 CUL9 CXCL14 CYP1A1 CYP20A1 CYP26C1 CYP2A7 D2HGDH DACT3 DAND5 DAPK2 DAZAP2 DCAF15 DCAF4 DCAF7
DCD DCDC2B DCLRE1A DCT DCTN3 DCTN4 DCTPP1 DDAH2 DDB1 DDB2 DDX41 DEFB116 DEFB123 DEGS1 DEGS2 DENND3 DENND4A DEXI DGAT1 DGCR6L DHODH DHRS7 DHRS9 DHX16 DHX32
DHX35 DIAPH1 DISP1 DLG1 DLGAP2 DLX1 DMP1 DMRTA1 DMRTC2 DNAH10 DNAH14 DNAH17 DNAJB2 DNAJB8 DNAJC30 DNASE1L3 DNLZ DNPEP DNTT DOC2A DOCK8 DPCD DPF2 DPY19L4 DPYSL2
DPYSL4 DRD3 DRD4 DSP DST DSTN DTYMK DUSP13B DUSP14 DUSP26 DUXA DYM DYRK4 EBF2 EBF4 ECE2 ECH1 EDC3 EDC4 EDEM1 EEIG1 EGF EGFLAM EGLN3 EHD1
EIF2B1 EIF2B3 EIF2S2 EIF2S3 EIF3L ELAVL2 ENGASE ENTHD1 ENTPD6 EPB41L5 EPHA10 EPHX1 EPS8L1 ERI2 ERI3 ERICH1 ESAM ESYT1 ETHE1 ETV4 EVI5L EXOSC3 EXTL1 FAAH FABP5
FADS6 FAM110A FAM131C FAM174B FAM177B FAM53A FANCF FANCG FASTK FBP2 FBXL15 FBXL20 FBXL4 FBXL5 FBXO10 FBXO31 FBXW9 FCGBP FCGR2B FCGR2C FCHSD1 FDFT1 FDPS FER FERMT3
FEV FEZ2 FGD1 FGD5 FGF1 FGF4 FGF8 FGFR2 FHAD1 FICD FJX1 FKBP10 FKBP8 FLCN FLRT1 FLT1 FLYWCH1 FMNL3 FNBP1 FNBP1L FNDC3A FOXC2 FOXD4L3 FOXE1 FOXF1
FOXH1 FOXK1 FOXM1 FOXP1 FOXP2 FPGS FRAT1 FRAT2 FXR2 FXYD4 FZR1 GAA GADD45GIP1 GAL3ST3 GALK1 GALNT1 GALNT6 GANAB GAPT GATA2 GCH1 GDF11 GDF15 GDF3 GDF9
GET4 GFM1 GGTLC2 GHRL GIMAP2 GIMAP6 GJB6 GJC3 GLDC GLE1 GLI2 GLIS2 GMPR GNA12 GNAI2 GNAL GNB1 GNB2 GNB3 GNPTG GNRH2 GOLGA7B GOSR2 GP1BA GP5
GPD1 GPHA2 GPHRA GPN2 GPR155 GPR157 GPR162 GPR183 GPR20 GPR31 GPR35 GPR62 GPR83 GPR84 GPSM2 GPSM3 GRB10 GRHL1 GRID2IP GRIK3 GRK6 GRK7 GRTP1 GSDMB GSN
GSTO2 GTF2E2 GTF3C4 GUCA1A GYPC GZMM H6PD HAAO HABP2 HABP4 HAPLN4 HAUS7 HCN4 HDAC5 HEATR4 HECTD1 HECTD2 HECW1 HERC4 HES5 HESX1 HEXB HEY1 HGFAC HHATL
HHEX HIPK4 HLA-C HLA-DMA HLA-DPB1 HLA-F HMG20B HMGA1 HMGB3 HMGB4 HMX3 HNF4A HNRNPH1 HORMAD2 HOXA13 HOXA3 HOXB13 HOXC5 HOXC9 HPCAL4 HPD HR HS3ST6 HSBP1 HSD17B1
HSD17B10 HSD3B7 HSDL1 HSF1 HSPA12B HSPB2 HSPB7 HSPB8 HTR3B HTRA3 HTT HUS1B IAH1 ICAM1 ICAM4 ICOSLG IDH3G IFFO1 IFITM2 IFITM5 IFNAR2 IFT54 IFT56 IFT88 IGF1
IGFL4 IGFN1 IGSF10 IKZF3 IKZF4 IKZF5 IL13RA1 IL17A IL17C IL17RC IL31 ING5 INO80E INPP5B INPP5E INTS1 IPO8 IQCB1 IQSEC1 IQUB IRF1 IRF2BP1 IRF7 IRF8 ISCA2
ISG20 ISYNA1 ITGA5 ITGAX ITGB6 ITIH5 ITPRIP JOSD1 JPH3 JSRP1 JUND JUP KAT5 KAZALD1 KCNE1 KCNH3 KCNK17 KCNK5 KCNMA1 KCNT1 KCTD1 KCTD11 KCTD13 KCTD7 KDM2A
KDM2B KEAP1 KHDRBS1 KIAA1671 KIAA1755 KIF11 KIF23 KIF24 KIF3B KIF7 KIFAP3 KIFC1 KLF10 KLF11 KLF17 KLF6 KLHL11 KLHL31 KLHL8 KLK12 KLK8 KNDC1 KPNA5 KPNA6 KPNA7
KRABD2 KREMEN2 KRT10 KRT16 KRT17 KRT2 KRT222 KRT33A KRT33B KRT36 KRT37 KRT6C KRT7 KRT78 KRT79 KRT81 KRT86 KRTAP15-1 KRTAP2-2 KRTAP5-1 KRTAP5-2 KRTAP9-2 L2HGDH LAD1 LAIR1
LAIR2 LALBA LANCL3 LARP4 LAX1 LAYN LBR LCE1A LCE1F LCK LCN1 LCN9 LDB1 LENG8 LEP LETM2 LGALS7 LGALS9 LGMN LHPP LHX3 LILRA2 LILRB4 LIN28B LINGO4
LIX1L LMCD1 LMNB2 LMX1B LNPEP LPAR5 LRAT LRFN2 LRP2BP LRP6 LRRC10B LRRC46 LRRC4B LRRC55 LRRC69 LRRFIP1 LRRK2 LRSAM1 LRTM1 LSR LTC4S LTF MAD1L1 MAFA MAFK
MAGOH MAK MAP1LC3A MAP2K2 MAP2K7 MAP3K13 MAP3K14 MAP7 MAP7D1 MAPK13 MAPK14 MAPK8IP1 MAPK8IP3 MAPKAP1 MARCO MARK4 MARVELD1 MARVELD3 MAST3 MAVS MBP MBTPS1 MCEE MCM8 MECP2
MED13L MEGF6 MEGF8 MESP1 MFAP3L MFAP4 MGRN1 MGST2 MIB2 MINPP1 MKNK2 MLF1 MLF2 MLLT10 MLYCD MMP25 MMP28 MMRN2 MMS19 MN1 MNX1 MOG MOGAT3 MOV10 MPG
MPHOSPH9 MPP4 MPV17L2 MRAS MRGPRF MRPL28 MRPL51 MRPS18A MRPS21 MRPS25 MS4A12 MSI1 MST1R MT1X MT3 MTA2 MTF1 MTHFR MTIF2 MTMR1 MUC12 MUC13 MUC21 MUC4 MUC6
MUSK MX2 MXRA7 MXRA8 MYBL1 MYBL2 MYH14 MYH7 MYH9 MYL12A MYL3 MYO18B MYO7A MYOF N4BP2L1 NAAA NADK NAE1 NAGLU NANOS1 NANOS2 NBEAL2 NCCRP1 NCKIPSD NCOA5
NCOA7 NDRG3 NDUFA2 NDUFAB1 NDUFB1 NDUFS7 NECAB2 NEFH NEU2 NEUROD6 NFAT5 NFATC2 NFATC3 NFIB NFKB2 NFRKB NFS1 NGF NGFR NHSL3 NICN1 NIPSNAP1 NKAIN1 NKTR NKX1-2
NKX6-2 NLRP12 NLRP6 NME3 NMRAL1 NMS NMU NOC2L NOD1 NOP2 NOTCH1 NPAS1 NPC1L1 NPC2 NPEPPS NPTN NQO2 NR1H2 NR2F6 NRAP NRBF2 NRBP2 NRG3 NRIP2 NRN1L
NRSN2 NRXN2 NT5C1A NT5C2 NTSR2 NUAK1 NUAK2 NUDT19 NUDT5 NUMA1 NUP153 NXF3 OAS3 OASL OAZ2 OBSCN OLFML2A OMA1 ONECUT2 ONECUT3 OPLAH OPN5 OPRM1 OPTC OR10AD1
OR10J1 OR10K1 OR13C5 OR1L1 OR2V2 OR4N5 OR52H1 OR6C75 OR6C76 OR8G5 ORAI3 ORMDL3 OSBPL2 OSBPL5 OSGIN1 OTOP3 OTUB1 OVCH1 OVOL2 P2RX1 P2RX5 P2RX6 P4HA2 P4HTM PABPC4
PACS1 PADI3 PAIP1 PAK2 PANK1 PANK4 PAQR4 PAQR6 PAQR9 PARD6B PAX5 PAX6 PAX9 PBRM1 PBXIP1 PCBD1 PCDH12 PCGF2 PCGF6 PCNA PDCD6 PDE1A PDE4C PDGFD PDIA5
PDRG1 PDXK PDXP PDZD2 PEBP4 PECR PER1 PEX10 PEX19 PFKL PFKM PGC PGD PGLYRP1 PGLYRP4 PGRMC2 PHEX PHLDB1 PHYHD1 PIF1 PIGO PIGQ PIH1D1 PIK3C2A PIK3R2
PIM1 PIP5KL1 PITX2 PIWIL1 PKIG PKMYT1 PKN3 PKP1 PKP4 PLA2G3 PLAC8 PLAGL1 PLCD4 PLD5 PLEK2 PLEKHG4B PLEKHH1 PLEKHO2 PLIN5 PLOD1 PLOD3 PLS3 PLVAP PLXNB1 PMP2
PMPCA PMVK PNMA2 PNPLA2 PNPLA5 PNRC1 PNRC2 PODN PODNL1 PODXL POFUT1 POLA2 POLH POLRMT POM121C POMGNT1 POMP POTEE POU2AF1 POU3F1 PPARD PPDPF PPM1A PPM1E PPM1F
PPM1M PPM1N PPME1 PPP1R15B PPP1R16A PPP1R2 PPP1R7 PPP1R8 PPP2R5E PRAM1 PRAMEF17 PRB2 PRDX1 PRDX2 PRDX5 PRELP PRG2 PRKAB1 PRKCA PRMT6 PROC PROCR PRPF31 PRPS1 PRPSAP1
PRR12 PRR14 PRR18 PRR22 PRSS53 PSD PSD2 PSG7 PSIP1 PSMA5 PSMC4 PSMD1 PSPN PSRC1 PSTK PTGIR PTGIS PTMS PTP4A3 PTPRC PTPRM PTTG1IP PUSL1 PWP2 PWWP2B
PYHIN1 QSOX2 QTMAN QTRT1 RAB10 RAB11FIP5 RAB17 RAB1B RAB26 RAB35 RAB3A RAB40C RAB43 RAD9A RAET1L RAI14 RALGAPB RAP1GAP RASAL1 RAVER2 RAX2 RBBP4 RBM38 RBM45 RBX1
RCC1 RCL1 RCOR1 RCVRN RDH13 REEP4 RELA RELN RERG RESP18 RFC1 RFC2 RFESD RFPL1 RFX1 RGN RGP1 RGR RHBDD2 RHBG RHCE RHOD RHOQ RHOT2 RILPL2
RIMBP2 RIMBP3B RIPK4 RNASE12 RNF168 RNF175 RNF182 RNF185 RNF26 RNH1 ROBO4 ROPN1 RP1 RPF2 RPL15 RPP14 RPS14 RPS15 RPS20 RPS27L RPSA RTEL1 RTN3 S100A11 S100A5
S100A7 S100P S100Z SAFB SALL1 SALL2 SAMD11 SAMHD1 SAP130 SAR1A SARNP SASH3 SAT2 SATB1 SCD5 SCFD1 SCGB1D4 SCGB2A1 SCGB3A2 SCMH1 SCN4B SCN8A SCNN1D SCNN1G SCOC
SCPEP1 SCRG1 SCRN1 SCRT2 SCT SDHAF2 SDK2 SDR16C5 SEC24C SEMA3B SEPHS1 SEPHS2 SERPINA10 SERPINA6 SERPINB1 SERPINB6 SERPINE3 SF1 SFMBT1 SFN SGSM1 SGSM2 SH3BGRL3 SH3BP1 SH3BP2
SH3D19 SHANK1 SHB SHC1 SIDT2 SIGLEC9 SIGMAR1 SIPA1 SIRPA SIRT3 SIT1 SKI SLC12A1 SLC12A5 SLC15A1 SLC16A1 SLC17A4 SLC17A9 SLC1A1 SLC22A10 SLC22A15 SLC22A4 SLC22A9 SLC23A3 SLC25A12
SLC25A17 SLC25A2 SLC25A20 SLC25A22 SLC25A38 SLC25A5 SLC26A1 SLC26A6 SLC26A7 SLC29A2 SLC2A8 SLC30A2 SLC30A9 SLC32A1 SLC34A1 SLC38A3 SLC39A11 SLC39A5 SLC44A4 SLC45A2 SLC4A5 SLC5A10 SLC5A4 SLC67A1 SLC6A7
SLC75A1 SLC7A8 SLC7A9 SLCO4A1 SLFN12L SLFNL1 SLU7 SMAD7 SMC2 SMCP SMG6 SMOC1 SMOC2 SNAPC4 SNED1 SNX21 SNX4 SNX8 SOAT1 SOD1 SOHLH1 SP2 SP6 SPATA12 SPATA21
SPATA7 SPATC1 SPATS2 SPDYC SPIB SPINT3 SPIRE1 SPNS3 SPOCK2 SPOPL SPTBN2 SQSTM1 SRF SRGAP1 SRGAP2 SRGN SRL SRPK1 SRPX SRRM4 SSTR3 ST3GAL2 ST6GALNAC4 STARD3 STAT5A
STAT5B STH STK11 STK25 STK32B STK32C STK36 STK38 STMN1 STOML2 STOX2 STRC STT3A STUB1 STX1B STXBP3 STYXL1 SULT6B1 SUV39H2 SYCE1 SYCE2 SYNCRIP SYNGR3 SYNM SYT2
SYT5 SYT6 SYT7 TACSTD2 TADA2A TAF15 TAF1A TAF1C TALDO1 TAOK2 TAS2R46 TBC1D2 TBC1D3G TBCB TBK1 TBXAS1 TCEA3 TCF15 TCF20 TCF21 TCF4 TCF7L2 TCHP TCP11L2 TDRD9
TEAD4 TEKT2 TET3 TFAP2B TFCP2 TGM2 THAP8 THNSL2 THOP1 THRB THUMPD3 TIAL1 TICAM1 TIE1 TIMM10 TIMM13 TIMM22 TIMP2 TJP1 TKT TLE2 TLE3 TLE6 TLR2 TLR3
TM4SF19 TM7SF2 TMC3 TMC4 TMC8 TMED10 TMED3 TMEM100 TMEM106C TMEM120B TMEM132D TMEM176B TMEM179 TMEM182 TMEM190 TMEM200B TMEM202 TMEM205 TMEM212 TMEM217 TMEM218 TMEM219 TMEM278 TMEM39B TMEM41B
TMEM61 TMEM72 TMEM9 TMIE TMPRSS2 TMPRSS4 TNFRSF13B TNFRSF4 TNFRSF6B TNFRSF8 TNFRSF9 TNFSF13 TNIP2 TNK1 TNKS2 TNNI3 TNNT1 TNNT2 TNNT3 TNPO1 TNS3 TOB2 TOMM6 TOP1MT TOR2A
TOX2 TP73 TPPP3 TPSD1 TRAF3 TRAF7 TREH TREM1 TRH TRIM39 TRIM4 TRIM47 TRIM54 TRIM56 TRIM65 TRIM66 TRIM71 TRIM8 TRPC3 TSEN34 TSPAN1 TSPAN14 TSPAN3 TTC1 TTC36
TTL TTLL12 TTLL3 TTLL4 TTYH2 TUBA4B TUBB2B TUBG2 TUT1 TXNDC15 TYK2 TYMS UAP1L1 UBAC1 UBAP2 UBE2G2 UBE2L3 UBE2S UBE2T UBIAD1 UBLCP1 UBR2 UBXN2A UBXN4 UCN2
UCP2 UNC13B UNCX URM1 USE1 USP33 USP4 USP47 USP49 USP6 UTF1 UTP14A VANGL1 VASP VCAN VIL1 VN1R2 VPS13B VPS29 VPS45 VPS52 VPS8 VSTM1 WARS2 WDR11
WDR18 WDR47 WFIKKN1 WHR1 WIPI2 WNT10A WNT2B WNT9B WWP2 XKR8 XPNPEP1 XPO7 YARS2 YBX2 YIF1B YPEL5 YTHDC2 ZAN ZBTB17 ZBTB7A ZBTB7B ZBTB8A ZCCHC3 ZCWPW1 ZDHHC18
ZDHHC21 ZDHHC4 ZFAND2B ZFP30 ZFPM1 ZFYVE9 ZG16 ZIC3 ZKSCAN3 ZMYM2 ZMYND12 ZNF195 ZNF22 ZNF224 ZNF251 ZNF280A ZNF284 ZNF311 ZNF347 ZNF367 ZNF414 ZNF425 ZNF442 ZNF449 ZNF45
ZNF468 ZNF473 ZNF480 ZNF483 ZNF501 ZNF502 ZNF525 ZNF555 ZNF561 ZNF562 ZNF573 ZNF578 ZNF586 ZNF597 ZNF610 ZNF613 ZNF616 ZNF627 ZNF654 ZNF688 ZNF695 ZNF700 ZNF703 ZNF707 ZNF713
ZNF746 ZNF76 ZNF77 ZNF777 ZNF8 ZNF845 ZNF846 ZNRF3 ZNRF4 ZP4 ZSCAN10 ZSWIM4

Study: PMID:21741376
